# annulate lamellae

Organism: Homo sapiens
Source: miEAA, miRPathDB GO Cellular component mature

microRNAs (5):
- hsa-miR-1255a
- hsa-miR-1255b-5p
- hsa-miR-1289
- hsa-miR-3140-5p
- hsa-miR-423-3p
